# GO0019905 syntaxin binding

Organism: Rattus norvegicus
Source: miEAA, miRWalk GO mature

microRNAs (6):
- rno-miR-292-5p
- rno-miR-29a-3p
- rno-miR-29b-3p
- rno-miR-29c-3p
- rno-miR-30a-5p
- rno-miR-30e-5p
